RAD54L2 (Homo sapiens): relations recorded in curated interaction databases

RAD54L2 interacts with AARSD1 (IntAct) [PMID 25036637]; ADPRS (BioGRID) [PMID 33961781]; AR (BioGRID) [PMID 12058073, 16212558, 19692572]; ATN1 (IntAct/BioGRID) [PMID 16713569]; ATXN1 (IntAct/BioGRID) [PMID 16713569]; ATXN1L (BioGRID) [PMID 16713569]; BANP (IntAct/BioGRID) [PMID 32296183]; BHLHE40 (IntAct/BioGRID) [PMID 32296183]; BRCA1 (IntAct/BioGRID) [PMID 29656893]; CACYBP (IntAct) [PMID 25036637]; CBX3 (IntAct/BioGRID) [PMID 32296183]; CIC (BioGRID) [PMID 29844126]; CNOT7 (IntAct/BioGRID) [PMID 21516116, 26186194, 29395067, 33961781]; COP1 (BioGRID) [PMID 37689310]; CRK (IntAct/BioGRID) [PMID 35044719]; DCAF7 (IntAct/BioGRID) [PMID 26412716, 28514442, 33961781]; DTX2 (BioGRID) [PMID 35198878]; DYRK1A (BioGRID) [PMID 26412716, 30137413, 30773093, 33961781, 34117217]; DYRK1B (IntAct/BioGRID) [PMID 32707033, 33961781]; EGLN3 (IntAct/BioGRID) [PMID 26972000]; ERG (IntAct/BioGRID) [PMID 35140242]; ESR2 (BioGRID) [PMID 29509190]; ESRRB (BioGRID) [PMID 33961781]; FAM118B (IntAct/BioGRID) [PMID 32296183]; FBLN5 (BioGRID) [PMID 33961781].
RAD54L2 interacts with FEV (IntAct/BioGRID) [PMID 35140242]; FHIP1B (IntAct) [PMID 34882091]; FOXF1 (BioGRID) [PMID 33961781]; FXR2 (IntAct/BioGRID) [PMID 21653829]; H1-4 (IntAct/BioGRID) [PMID 30021884]; H1-5 (IntAct/BioGRID) [PMID 30021884]; HMG20A (IntAct/BioGRID) [PMID 32296183]; HNF4A (IntAct/BioGRID) [PMID 35140242]; HNRNPCL1 (IntAct/BioGRID) [PMID 32296183]; HNRNPCL2 (BioGRID) [PMID 33961781]; HOMER1 (IntAct/BioGRID) [PMID 32296183]; IMPDH1 (IntAct/BioGRID) [PMID 32296183]; ISX (IntAct/BioGRID) [PMID 35140242]; KATNB1 (BioGRID) [PMID 37689310]; KHSRP (BioGRID) [PMID 26344197]; KIFC3 (IntAct/BioGRID) [PMID 32296183]; KRTAP6-3 (BioGRID) [PMID 32296183]; LCE1D (IntAct/BioGRID) [PMID 32296183]; LCE1F (IntAct/BioGRID) [PMID 32296183]; LMNB1 (BioGRID) [PMID 34079125]; NR3C1 (BioGRID) [PMID 19692572]; NR5A1 (BioGRID) [PMID 19692572]; NR5A2 (BioGRID) [PMID 19692572]; NUDCD3 (IntAct) [PMID 25036637]; NUP43 (BioGRID) [PMID 37689310].
RAD54L2 interacts with PAICS (IntAct/BioGRID) [PMID 32296183]; PCDHAC2 (IntAct/BioGRID) [PMID 28514442, 33961781]; PCDHGC4 (BioGRID) [PMID 33961781]; PIAS1 (BioGRID) [PMID 19692572]; PIAS4 (BioGRID) [PMID 33961781]; PML (BioGRID) [PMID 34795231]; POU1F1 (IntAct/BioGRID) [PMID 32296183]; PPARG (BioGRID) [PMID 19692572]; PRDM1 (IntAct/BioGRID) [PMID 35140242]; PRKX (BioGRID) [PMID 33961781]; PSMA3 (IntAct/BioGRID) [PMID 25416956]; PTGES3L-AARSD1 (IntAct) [PMID 25036637]; QKI (BioGRID) [PMID 33961781]; RAD51 (BioGRID) [PMID 35061896]; RAP2A (BioGRID) [PMID 33961781]; RBPMS (IntAct/BioGRID) [PMID 21516116, 32296183]; RUNX1T1 (IntAct/BioGRID) [PMID 32296183]; RXRA (BioGRID) [PMID 19692572]; SIAH1 (IntAct/BioGRID) [PMID 25416956]; SLX4 (IntAct/BioGRID) [PMID 19596235, 37071664]; SQSTM1 (IntAct/BioGRID) [PMID 20562859, 26412716, 34079125]; STUB1 (IntAct) [PMID 25036637]; SUMO1 (IntAct/BioGRID) [PMID 25416956, 32296183]; SUMO2 (BioGRID) [PMID 19394292, 32786267]; SUMO3 (IntAct) [PMID 35914814].
RAD54L2 interacts with TAX1BP1 (BioGRID) [PMID 21516116]; TFAP2D (IntAct/BioGRID) [PMID 32296183]; THAP1 (IntAct/BioGRID) [PMID 32296183]; TIPARP (BioGRID) [PMID 35439318]; TLE3 (BioGRID) [PMID 37689310]; TP53 (BioGRID) [PMID 34795231]; TP53BP1 (IntAct/BioGRID) [PMID 29656893]; TRAF2 (IntAct/BioGRID) [PMID 32296183]; TRAF4 (IntAct/BioGRID) [PMID 32296183]; TULP3 (BioGRID) [PMID 33187986]; UBE2I (BioGRID) [PMID 16212558]; VCX (BioGRID) [PMID 32296183]; VIRMA (BioGRID) [PMID 29507755]; ZBTB26 (IntAct/BioGRID) [PMID 32296183]; ZC2HC1A (IntAct/BioGRID) [PMID 32296183]; ZMYM2 (BioGRID) [PMID 32891193].